# NT5C2

Organism: Homo sapiens
Source: miEAA, miRTarBase mature

microRNAs (59):
hsa-miR-1200, hsa-miR-125a-3p, hsa-miR-1271-3p, hsa-miR-1914-5p, hsa-miR-193b-3p, hsa-miR-1976, hsa-miR-21-5p, hsa-miR-214-5p, hsa-miR-23a-5p, hsa-miR-23b-5p, hsa-miR-3116, hsa-miR-3148, hsa-miR-3176, hsa-miR-34a-5p, hsa-miR-3663-5p, hsa-miR-375-3p, hsa-miR-3922-3p, hsa-miR-3934-5p, hsa-miR-4279, hsa-miR-4324, hsa-miR-4421, hsa-miR-4438, hsa-miR-4454, hsa-miR-4477b, hsa-miR-4485-5p,
hsa-miR-4537, hsa-miR-4722-3p, hsa-miR-498-5p, hsa-miR-5089-5p, hsa-miR-544b, hsa-miR-550a-3-5p, hsa-miR-550a-5p, hsa-miR-550b-2-5p, hsa-miR-5571-5p, hsa-miR-5699-3p, hsa-miR-6131, hsa-miR-619-5p, hsa-miR-6504-3p, hsa-miR-6506-5p, hsa-miR-651-3p, hsa-miR-6514-3p, hsa-miR-660-3p, hsa-miR-661, hsa-miR-6727-3p, hsa-miR-6729-3p, hsa-miR-6746-3p, hsa-miR-6747-3p, hsa-miR-6752-3p, hsa-miR-6791-3p, hsa-miR-6811-3p,
hsa-miR-6829-3p, hsa-miR-6843-3p, hsa-miR-6848-3p, hsa-miR-6869-5p, hsa-miR-6889-3p, hsa-miR-6894-3p, hsa-miR-7151-3p, hsa-miR-764, hsa-miR-7856-5p
